microRNA set: striated muscle myosin thick filament (GO:0005863)
Species: Homo sapiens
Database: miEAA, GO Annotations indirect mature

microRNAs (12):
- hsa-let-7f-1-3p
- hsa-let-7g-3p
- hsa-let-7i-3p
- hsa-miR-106b-5p
- hsa-miR-148b-3p
- hsa-miR-155-5p
- hsa-miR-16-5p
- hsa-miR-17-5p
- hsa-miR-20a-5p
- hsa-miR-20b-5p
- hsa-miR-519d-3p
- hsa-miR-93-5p
